Relations of Homo sapiens ZNF155 in curated interaction databases, through Pathway Commons

ZNF155 interacts with CCNDBP1 (IntAct/BioGRID) [PMID 32296183]; DDX39A (BioGRID) [PMID 32393512]; GOLGA6L9 (IntAct/BioGRID) [PMID 32296183]; HNF1A (BIND) [PMID 14988562]; HNF4A (BIND) [PMID 14988562]; KRTAP10-3 (BioGRID) [PMID 25416956]; KRTAP10-6 (IntAct/BioGRID) [PMID 32296183]; KRTAP10-7 (IntAct/BioGRID) [PMID 25416956]; KRTAP10-9 (IntAct/BioGRID) [PMID 25416956]; MDFI (IntAct/BioGRID) [PMID 25416956, 32296183]; NDRG1 (HPRD) [PMID 17220478]; PRNP (BioGRID) [PMID 36543142].